Organism: Rattus norvegicus
Source: Rat Genome Database disease ontology annotations
Evidence codes: ISO sequence orthology; ISS sequence or structural similarity

Genes annotated directly (2):
- Plod2 (procollagen lysine, 2-oxoglutarate 5-dioxygenase 2): ISO from ClinVar PMID:22689593; ISS from MouseDO
- Fkbp10 (FKBP prolyl isomerase 10): ISO from ClinVar PMID:16199547

Disease: Bruck syndrome
A syndrome characterized by a combination of multiple joint contractures and osteogenesis imperfecta.
Identifier: DOID:0060231
Synonyms: osteogenesis imperfecta with congenital joint contractures
Parent terms: is a arthrogryposis multiplex congenita; is a osteogenesis imperfecta; is a syndrome
Child terms with annotated genes: Bruck Syndrome 2 (1); Bruck Syndrome 1 (1)
